# uterus stroma

Organism: Mus musculus
Source: Alliance of Genome Resources curated wild-type expression
Aspect: anatomical structure

Genes expressed here (33):
- Pik3ip1 (phosphoinositide-3-kinase interacting protein 1): (TS28, immunohistochemistry) PMID:29289536
- Adh1 (alcohol dehydrogenase 1 (class I)): (TS28, RNA in situ) PMID:8892527
- Inhba (inhibin beta-A): (TS28, immunohistochemistry) PMID:17071781
- Ndrg2 (N-myc downstream regulated gene 2): (TS28, immunohistochemistry) PMID:16520977
- Pdgfra (platelet derived growth factor receptor, alpha polypeptide): (TS28, immunohistochemistry) PMID:7588258
- Lox (lysyl oxidase): (TS28, RT-PCR) PMID:29911998
- Mmp2 (matrix metallopeptidase 2): (TS28, RNA in situ) PMID:7626795
- Timp1 (tissue inhibitor of metalloproteinase 1): (TS28, RNA in situ) PMID:7626795
- Kremen1 (kringle containing transmembrane protein 1): (TS28, immunohistochemistry) PMID:18068158
- Fn1 (fibronectin 1): (TS28, immunohistochemistry) PMID:376373
- Mki67 (antigen identified by monoclonal antibody Ki 67): (TS28, immunohistochemistry) PMID:29911998
- Epas1 (endothelial PAS domain protein 1): (TS28, RT-PCR) PMID:29911998
- Pdgfa (platelet derived growth factor, alpha): (TS28, RNA in situ) PMID:7588258; (TS28, immunohistochemistry) PMID:7588258
- Adm (adrenomedullin): (TS28, RT-PCR) PMID:29911998
- Amhr2 (anti-Mullerian hormone type 2 receptor): (TS26, knock-in reporter) PMID:18213646
- Mmp15 (matrix metallopeptidase 15): (TS28, RT-PCR) PMID:29911998
- Vegfa (vascular endothelial growth factor A): (TS28, RNA in situ) PMID:7490564; (TS28, RT-PCR) PMID:29911998
- Pdgfrb (platelet derived growth factor receptor, beta polypeptide): (TS28, immunohistochemistry) PMID:7588258
- Flt1 (FMS-like tyrosine kinase 1): (TS28, RNA in situ) PMID:7490564
- Ly6e (lymphocyte antigen 6 family member E): (TS28, RNA in situ) PMID:23830620
- Stc1 (stanniocalcin 1): (TS28, immunohistochemistry) PMID:11306181
- E2f1 (E2F transcription factor 1): (TS27, RNA in situ) PMID:8788032; (TS26, RNA in situ) PMID:8788032
- Plcb1 (phospholipase C, beta 1): (TS28, immunohistochemistry) PMID:23295235
- Ctnnb1 (catenin beta 1): (TS28, immunohistochemistry) PMID:15496516
- Prl3c1 (prolactin family 3, subfamily c, member 1): (TS28, RT-PCR) PMID:29911998
- Nos2 (nitric oxide synthase 2, inducible): (TS28, RNA in situ) PMID:10333363
- Kdr (kinase insert domain protein receptor): (TS28, RNA in situ) PMID:7490564
- Fgf2 (fibroblast growth factor 2): (TS28, immunohistochemistry) PMID:7734143
- Dkk1 (dickkopf WNT signaling pathway inhibitor 1): (TS28, immunohistochemistry) PMID:18068158
- Prlr (prolactin receptor): (TS28, RT-PCR) PMID:29911998
- Vwf (Von Willebrand factor): (TS28, immunohistochemistry) PMID:7490564
- Cyp51 (cytochrome P450, family 51): (TS28, immunohistochemistry) PMID:19007561
- Esr1 (estrogen receptor 1 (alpha)): (TS27, immunohistochemistry) PMID:33530552; (TS28, immunohistochemistry) PMID:1874174

Identifier: EMAPA:35900
Parent terms: part of uterus
